Duxbl2 (double homeobox B-like 1)
Mus musculus, TFLink, small- and large-scale evidence

Targets (183):
Lamc2 Snhg16 Axin2 Chchd2l2 Rdm1 H2ac23 Mob4 Slc2a2 Dab1 Ifi47 Zfp617 Sp1 Ccl9 Ankrd17 Ubxn8 Smpd4 Krtap1-5 Prok1 Kntc1 Umad1 Sec14l1 Mtfr1 Tspan31 Sh3bp4 Ttc32
6820408C15Rik Cpa4 Ergic2 Fbxo10 S100a4 Rps6ka2 Zfp882 H2bc7 Clk1 Prrc2a Sclt1 Zfp365 Ehmt1 Steap3 Ypel1 H2ac11 Cflar Cyp51 Nemp2 Bcl2l13 Smu1 Nfya Scoc Ppara Avpi1
Emc2 Ywhaz Shb Uvrag Ppm1f Get4 Ptpn22 Bri3 Cryz Hexim2 Or5m11b Snx29 Prelid3b Ddx20 Ralgds Znhit3 H2ac6 Polr2g Hnrnph3 Bad Bola1 Plscr1 9130230L23Rik Kdm5b Ark2c
Wscd2 Fryl Ncf2 Mospd3 Gm10750 Slc2a3 H2ac21 Zfand1 Cp 2310022A10Rik Smchd1 Socs1 Tmem183a Rbm19 Snx27 Ppp4r3b Arrdc3 Dcaf15 Mbd3 Mzt2 Lmbrd1 Phactr1 Nek11 Wdr18 Ppp2r1b
H2ac13 Lims1 Pbld1 Cdpf1 Cnbp Ifi27 Bcas1 Pbld2 Arpc5 H2ac7 Cd68 Tardbp Rwdd4a Zfp595 Clcn3 H3c2 Aste1 Cbr3 Uso1 Tcaim Zcchc3 Ppp1r15b Arhgap26 Ank3 Snn
Cyld S100a2 Tomm40l Nrxn1 Litaf Rabl3 Slc19a2 Zfp524 Mat2a H2-M3 H2ac8 3110070M22Rik Prex1 Gm3646 Gnas Fxr2 H2ac4 Clec10a Arid5b Cavin2 Oard1 Vmn1r181 Medag Polr3h Atf1
Aph1a Trafd1 Mmp2 Exoc7 Nfe2l1 Vim Stip1 Ms4a5 Rsrp1 Timm10 Sag Kmt5a Ugt1a6a Mrnip Topbp1 Sox9 Eif4e H2ac22 Ubald2 Zfp512 Slc8b1 Gls Stk25 Sgk2 Hist1h2ap
Dhps Slc71a2 Fiz1 Atf7ip D3Ertd751e Col4a3 Cdk15 Gpr137
